Organism: Homo sapiens
Source: Enrichr library Rare Diseases AutoRIF Gene Lists
Set type: genes associated with a disease
Resource: https://amp.pharm.mssm.edu/geneshot/

Genes (104):
BORA, PIP, DCHS1, APP, CRP, FBN1, PTCH1, PTH, EHMT1, REN, LTA, FAT4, TGFB1, PKD2, BAD, SMO, SOS1, IDE, SLC52A1, SHH, PMS2, DDX11, CDKN2A, LARS1, PTPN11,
WDR35, C3, WFS1, VHL, CD19, HP, CD34, AFP, NAV1, CDC73, TP63, MLC1, SCN5A, GRHL3, BCR, IKBKB, LRP5, BRCA2, TG, BRAF, CPO, CD14, TFAP2C, PTS, EVC,
STAR, POMC, MEN1, CAD, PRKN, FANCF, FAS, EVC2, APC, SCARF2, KY, IFT80, MSH2, SLC52A2, ACE, SARS1, FANCA, IL10, IRF6, TNF, ADA, EP300, GLI1, BRCA1, MAL,
CD4, CHUK, CD68, MSC, SRC, FLCN, UBB, ABO, C7, GLA, SOST, EGF, TFAP2A, LRP6, ATM, SLC52A3, KRAS, MLH1, MSH6, DYNC2H1, SHANK3, POLE, RHO, DYNC2I1, MSX1,
SHBG, ADNP, MADD, SRI

Set: Van Benthem-Driessen-Hanveld syndrome
